Organism: Homo sapiens
Source: Enrichr library Rummagene signatures
Set type: gene sets mined from supplementary tables of open-access papers
Resource: https://rummagene.com/

Labelled down (828):
ABCG5, ABHD10, ABL1, ABLIM1, ABRAXAS2, ACADS, ACADSB, ACCSL, ADAM19, ADAMTS18, ADCY3, ADD3, AFAP1L2, AGK, AGMAT, AKAP11, AKIP1, AKT1S1, ALG13, AMFR, AMPD3, ANGEL2, ANKRD17, ANKRD46, ANKS1B,
ANO4, ANO5, ANP32A, ANP32CP, AP1AR, APH1B, APOB, ARF4, ARFGEF3, ARHGAP29, ARHGEF28, ARID4A, ARL13A, ARL15, ARL6, ARMC2, ASAP1, ASH2L, ASPHD1, ASPM, ASRGL1, ASTL, ATF6, ATOH7, ATP10D,
ATP1B1, ATXN7L1, AUTS2, BCCIP, BEND4, BICC1, BMP6, BMPR1A, BMPR1B, BOC, BPGM, BRCA2, BRD3, BTBD10, BTBD9, BTG4, CACHD1, CAMK2D, CAMKK2, CAMTA1, CAPRIN2, CARMIL1, CBFB, CBLB, CBLL1,
CBLL2, CCDC146, CCDC169-SOHLH2, CCDC18, CCDC34, CCDC50, CCDC66, CCDC88A, CCL25, CCNH, CCNL2, CCNQ, CCNYL1, CCNYL2, CCNYL3, CCSER2, CD99L2, CDC25B, CDC6, CDH23, CDH3, CDK17, CDK2AP2, CDKAL1, CDO1,
CECR2, CENPF, CENPH, CENPU, CEP120, CEP170, CEP55, CEP57L1, CEP85L, CERS2, CETN3, CFAP44, CFAP97, CGGBP1, CHL1, CHPT1, CHRNA5, CHSY1, CIP2A, CKS1B, CLDND1, CLGN, CLIC4, CMIP, CMYA5,
CNEP1R1, CNNM2, CNOT6L, CNTNAP2, COBLL1, COG6, COLEC12, COPG2, COQ6, CPAP, CPEB1, CPEB4, CPNE2, CPOX, CRLS1, CSF1R, CSGALNACT2, CSNK1G3, CSPP1, CSRP2, CTH, CUTA, CYB561D1, CYB5A, CYBRD1,
CYP27B1, CYTH1, DAAM1, DAB1, DAZ1, DAZ2, DAZ3, DAZ4, DAZL, DBX1, DCAF1, DCAF12, DCLK2, DCLRE1A, DCLRE1C, DCUN1D5, DDX25, DEK, DENND1B, DENND3, DERL1, DIAPH2, DICER1, DLX6, DMAC2L,
DMXL2, DNAH11, DNAI7, DNAJC16, DNAJC6, DNMT1, DOCK1, DPH6, DPP8, DRC7, DROSHA, DSCAML1, DTNB, DYNC1I2, DYNC1LI1, DYNLL2, DYRK1A, EBF1, ECHDC2, EIF3A, EIF3M, EIF4E1B, EIF5B, ELAC2, ELF1,
ELK3, ELK4, ELL, ELL3, ELOVL4, ENPP1, ENTPD5, ENTR1, EPB41L2, EPB41L4B, EPB41L5, EPS8, EPSTI1, ERCC3, ESCO2, ESD, ESRRG, EXOSC8, EXT1, EXT2, EXTL2, EYA1, EZR, FAM107B, FAM110B,
FAM117B, FAM13C, FAM149A, FAM149B1, FAM161A, FAM163A, FAM169A, FAM81B, FANCL, FANK1, FBN1, FBXL4, FBXL5, FBXO21, FBXO30, FBXO34, FBXO43, FBXW11, FBXW7, FER, FGR, FHL2, FKBP5, FKBP6, FKBP9,
FNBP1L, FNDC3B, FOXJ3, FOXO1, FOXO3, FRY, FRZB, FSD1L, G3BP2, GALK2, GALNT13, GARRE1, GCC1, GCLC, GDF3, GDF9, GET4, GFI1, GFPT1, GJA4, GJC1, GLIS3, GLRA1, GLUL, GMPR2,
GMPS, GNAI1, GNB5, GNG12, GNPDA2, GNS, GOLGA7, GOLT1B, GOPC, GPAA1, GPATCH2, GPC4, GPM6B, GPR137B, GPR160, GREB1L, GRHPR, GRIP1, GRM8, GSR, GTF2A1, GTF2A1L, GTF2F2, GTSF1, H1-8,
HACD4, HAS2, HAUS6, HBEGF, HBP1, HEATR1, HEATR5B, HELQ, HERC3, HERPUD2, HEY1, HEY2, HIF1A, HMBOX1, HMGCS1, HMGN1, HMGXB4, HOMEZ, HOOK3, HSD17B4, HSP90B1, HSP90B2P, HYCC2, IFT38, IFT74,
IGF1R, IGF2BP3, ILDR1, ING3, INPP1, INSC, INSIG1, INSIG2, IRAG2, IRF6, IRF8, ITGA2, ITSN2, KALRN, KAT6A, KAT6B, KATNAL1, KCNA5, KCTD3, KCTD9, KDM4C, KIF18A, KIF20B, KIF23, KIF3A,
KIF3C, KIT, KLHL25, KLHL36, KLHL8, KMT2E, KNG1, KRAS, LACC1, LCA5, LCMT2, LDAF1, LDHA, LEF1, LEO1, LHFPL3, LHX8, LIN7C, LMBRD1, LMBRD2, LNPEP, LNX1, LNX2, LRCH3, LRIG3,
LRP2BP, LRP6, LRRC8B, LRRC8C, LRRC8E, LSM11, LTBP1, LYPD1, LYSMD4, MAEL, MAGI2, MAL2, MAPK4, MAPRE2, MASTL, MAT2B, MCF2, MCU, MDM2, ME1, ME2, MED1, MELK, MEST, METAP1D,
MFN2, MGAT4A, MICAL2, MKRN2, MLF1, MMAA, MNS1, MOGAT1, MOSPD2, MPHOSPH9, MPP7, MRPS18C, MS4A1, MSI1, MSX1, MTAP, MTF2, MTHFD1, MTHFD2, MTMR3, MYF5, MYH15, MYLIP, MYO1B, MYO5B,
MYOC, NAA20, NAA30, NAA35, NADK2, NAV3, NBR1, NCBP1, NCK1, NCOA3, NDUFAF1, NEBL, NEDD1, NEDD4L, NEIL2, NEIL3, NELFCD, NEMF, NEMP1, NETO2, NFXL1, NGLY1, NHLRC2, NHSL1, NKIRAS2,
NLK, NLRP1, NLRP9, NMD3, NME7, NOSTRIN, NOTCH2, NOTO, NPAS3, NPC1, NPNT, NPTX2, NR3C1, NR3C2, NR4A1, NRDC, NRG3, NRSN1, NRXN1, NUBP1, NUDT10, NUDT11, NUDT2, NUDT6, NUP153,
NUP35, OCLN, OMA1, OOEP, OOSP1, OPA1, ORC2, ORC5, ORMDL2, OSBPL1A, P2RX1, PADI6, PAIP1, PALB2, PALM2AKAP2, PANX1, PAPOLG, PAQR7, PARP12, PATJ, PATL2, PAXIP1, PCGF5, PCMTD1, PDE3A,
PDE6C, PDE8A, PDE8B, PDHA1, PDIA4, PDSS1, PEX2, PEX5L, PFN2, PGM2L1, PHACTR3, PHC3, PHF21A, PHKA2, PHTF2, PHYHIPL, PIK3R1, PILRB, PKLR, PKNOX1, PLCH1, PLCL2, PLEKHA1, PLEKHA3, PLEKHB2,
PLEKHF2, PLEKHG1, PNLDC1, POLI, PPARGC1A, PPFIA1, PPFIBP1, PPP1R12C, PPP4R4, PRDM13, PRDM2, PRELID2, PRELID3A, PRICKLE1, PRIMPOL, PRKAA2, PRKACB, PRKCH, PRPF18, PRPS2, PRRC1, PSPH, PTAR1, PTPN3, PTPRD,
PTPRG, PTPRJ, PTRHD1, PVRIG, QSER1, RAB1A, RAB21, RAB27B, RAB30, RAB3C, RAB6A, RAB6C, RAB6D, RABEP1, RABGAP1, RABGAP1L, RABGEF1, RAD17, RAD18, RAD51C, RAI14, RALA, RALB, RANBP9, RAP1A,
RAP2C, RAPGEF4, RARS2, RASA1, RB1, RBFOX2, RBL2, RBM46, RBM6, RBMS1, RCAN3, REL, REV1, RFC5, RFK, RFX5, RFX7, RGS10, RGS16, RHOQ, RIC3, RIMS2, RIOK1, RIOK3, RIOX2,
RIT1, RNF144B, RNF148, RNF17, RNF38, ROBO1, RPAP1, RPL7L1, RPS21, RRAGD, RRAS2, RSU1, RTKN2, RYK, RYR3, S100PBP, SACK1D, SAMD8, SAXO1, SBDS, SCAF8, SCFD1, SCN8A, SCRG1, SELENOP,
SEPSECS, SERINC3, SERINC5, SERP1, SESN2, SESN3, SGMS2, SHCBP1, SHISAL2B, SHOX2, SIN3A, SIPA1L2, SIX1, SKP2, SLC12A1, SLC16A11, SLC19A2, SLC25A13, SLC25A15, SLC25A16, SLC25A21, SLC25A31, SLC2A4, SLC30A9, SLC35D1,
SLC44A5, SLC47A1, SLC47A2, SLC4A1AP, SLC4A4, SLC75A1, SLC7A2, SLC7A3, SLC8A1, SMC1B, SMC4, SNRK, SNX14, SNX16, SNX25, SNX9, SOHLH2, SORL1, SORT1, SOS1, SOX30, SPATA22, SPG21, SPRYD7, SPTBN1,
SREK1IP1, SRGAP1, SRPK1, SRPX, SSH2, SSX2IP, STAR, STAT3, STK3, STK39, STMP1, STRIP1, STX18, SUN5, SUPT16H, SUPT7L, SUV39H2, SVIL, SYCP3, SYNE1, SYNJ2BP, SYTL2, SYTL3, TACC3, TADA1,
TADA2B, TAF1D, TANK, TAOK1, TASOR, TAX1BP1, TBCE, TBCK, TBL1XR1, TCP1, TCTN1, TDRD1, TDRD7, TECTB, TET2, TET3, TEX9, TFAP2B, TFB1M, THOC1, THSD7A, TIMP3, TIPARP, TM6SF1, TM7SF3,
TMCC3, TMED8, TMEM131L, TMEM140, TMEM178A, TMEM196, TMEM233, TMEM50B, TMOD2, TMTC2, TMTC4, TNFRSF10A, TNFRSF10B, TNFRSF10C, TNFRSF10D, TOP2B, TOR2A, TP53INP1, TP63, TPP2, TRAPPC9, TRAT1, TRIM37, TRIM59, TRIM6,
TRNT1, TRO, TSC22D2, TSPAN5, TSPAN7, TSTD2, TTC16, TTC19, TTC28, TTK, TTLL9, TUB, TUBE1, TUFT1, TXNDC5, UBAP1, UBASH3B, UBN1, UHRF1, UHRF2, UNC119, UNC13C, USP13, USP25, USP28,
USP31, USP36, USP46, USP6NL, UTP14A, UTP14C, VANGL1, VEZF1, VGLL4, VLDLR, VPS26B, VPS8, WASF3, WASL, WDR19, WDR20, WDR31, WDR41, WDR55, WDR76, WDSUB1, WEE2, WIF1, WLS, WNK1,
WNT5A, XKRX, XPR1, YBX2, YPEL5, ZAR1, ZBTB38, ZBTB43, ZC2HC1A, ZCCHC3, ZCWPW1, ZDHHC13, ZFP36L1, ZFYVE1, ZMYM5, ZNF143, ZNF2, ZNF235, ZNF280D, ZNF462, ZNF652, ZNF706, ZNF750, ZNRF2, ZP2,
ZRANB3, ZSCAN26, ZSCAN29

Gene list: PMC4162962-12864 2014 6433 MOESM4 ESM.xls-Down-regulated-Unnamed 1
Study: PMC4162962
